Disease: pulmonary valve stenosis
Species: Caenorhabditis elegans
Database: Alliance of Genome Resources disease annotations
Description: The pathologic narrowing of the orifice of the PULMONARY VALVE. This lesion restricts blood outflow from the RIGHT VENTRICLE to the PULMONARY ARTERY. When the trileaflet valve is fused into an imperforate membrane, the blockage is complete.
Identifier: DOID:6420
Synonyms: Pulmonary Stenose; pulmonary stenoses; Pulmonary Stenosis; Pulmonary Valve Stenoses; Pulmonic Stenoses; pulmonic stenosis
Parent terms: is a pulmonary valve disease; is a Ventricular Outflow Obstruction
Child terms with annotated genes: Noonan syndrome with multiple lentigines (3); tetralogy of Fallot (17)
Evidence codes: IEA electronic annotation

Associated genes (1):
- sos-1 (Son of sevenless homolog): implicated via orthology, IEA based on SOS1 (Hsa)

Further genes annotated to more specific terms (19):
- mlt-4 (ANK_REP_REGION domain-containing protein)
- ptp-2 (Tyrosine-protein phosphatase non-receptor type ptp-2)
- ver-4 (Tyrosine-protein kinase receptor ver-4)
- let-60 (Ras protein let-60)
- mthf-1 (putative methylenetetrahydrofolate reductase (NADPH))
- hira-1 (Protein HIRA;Protein HIRA-like C-terminal domain-containing protein)
- mab-9 (T-box protein 12)
- ced-5 (Dedicator of cytokinesis protein 1)
- mks-1 (MecKel-Gruber Syndrome (MKS) homolog)
- elt-2 (Transcription factor elt-2)
- elt-1 (GATA-type domain-containing protein;Transcription factor elt-1)
- lin-45 (Raf homolog serine/threonine-protein kinase)
- mls-1 (T-box transcription factor mls-1)
- ver-1 (Protein ver-1)
- egl-17 (uncharacterized protein)
- ceh-28 (Homeobox protein ceh-28)
- ver-3 (Tyrosine-protein kinase receptor ver-3)
- K07E3.4 (formate--tetrahydrofolate ligase)
- elt-4 (putative transcription factor elt-4)
